Organism: Xenopus laevis
Source: Alliance of Genome Resources disease annotations
Evidence codes: IEA electronic annotation

Associated genes (1):
- slc25a12.L (solute carrier family 25 member 12 L homeolog): implicated via orthology, IEA based on SLC25A12 (Hsa)

Disease: developmental and epileptic encephalopathy 39
A developmental and epileptic encephalopathy characterized by global developmental delay apparent in early infancy, early-onset seizures, hypotonia, poor motor function, and hypomyelination in the brain that has material basis in mutation in the SLC25A12 gene on chromosome 2q31.
Identifier: DOID:0080349
Synonyms: AGC1 deficiency; aspartate-glutamate carrier 1 deficiency; DEE39; early infantile epileptic encephalopathy 39; EIEE39; epileptic encephalopathy with global cerebral demyelination
Parent terms: is a early infantile epileptic encephalopathy; is a autosomal recessive disease; is a developmental and epileptic encephalopathy; is a mitochondrial metabolism disease; is a Hereditary Central Nervous System Demyelinating Diseases
